RNA N6-methyladenosine methyltransferase complex
Gallus gallus, Gene Ontology annotations

A RNA methyltransferase complex that catalyzes the post-transcriptional methylation of adenosine to form N6-methyladenosine (m6A). In budding yeast, the MIS complex consists of Mum2p, Ime4p and Slz1p. In vertebrates, the complex consists of METTL3, METTL14 and associated components WTAP, ZC3H13, VIRMA, CBLL1/HAKAI and in some cases of RBM15 (RBM15 or RBM15B).

Identifier: GO:0036396
Synonyms: Mum2, Ime4, and Slz1 complex; WMM complex
Parent terms: is a methyltransferase complex
Aspect: cellular component
Evidence codes: IBA biological aspect of ancestor; IEA electronic annotation; ISS sequence or structural similarity

Genes annotated directly (8):
- CBLL1 (Cbl proto-oncogene like 1): part of, IEA; ISS
- METTL14 (methyltransferase like 14): part of, ISS; IBA; IEA
- METTL3 (methyltransferase like 3): part of, IBA; IEA
- METTL4 (methyltransferase like 4): part of, IEA
- RBM15 (RNA binding motif protein 15): part of, IEA
- RBM15B (RNA binding motif protein 15B): part of, IEA
- VIRMA (vir like m6A methyltransferase associated): colocalizes with, IEA | part of, IBA; IEA
- ZC3H13 (zinc finger CCCH-type containing 13): part of, IBA
